# TG(22:2(13Z,16Z)/18:2(9Z,12Z)/22:5(7Z,10Z,13Z,16Z,19Z))

Organism: Homo sapiens
Source: Harmonizome dataset HMDB Metabolites of Enzymes
Set type: metabolite
Association: protein-metabolite associations by manual literature curation
Measurement: association by literature curation

Genes (34):
APOA1, APOA4, APOA5, APOB, APOC3, APOE, CD36, CEL, CES1, CETP, CPT1A, CPT1B, CPT2, DGAT1, DGAT2, LIPA, LIPC, LIPE, LIPF, LIPG, LPL, MGLL, MOGAT1, MOGAT2, MOGAT3,
MTTP, P4HB, PLB1, PNLIP, PNLIPRP1, PNLIPRP2, PNPLA3, PNPLA4, SLC27A1

Link: http://www.hmdb.ca/metabolites/HMDB54498
